Ncoa3 (nuclear receptor coactivator 3) (part 2 of 3)
Mus musculus, TFLink, small- and large-scale evidence

Targets, continued:
Gm10837, Gm10912, Gm10941, Gm11168, Gm11175, Gm11437, Gm11733, Gm12258, Gm13274, Gm13889, Gm14403, Gm16253, Gm17324, Gm19684, Gm20390, Gm20403, Gm20422, Gm20431, Gm20441, Gm20449, Gm20458, Gm20481, Gm20503, Gm20517, Gm20521,
Gm20547, Gm20661, Gm20695, Gm20708, Gm20715, Gm21738, Gm21969, Gm21974, Gm21981, Gm21985, Gm21992, Gm26920, Gm26938, Gm26965, Gm27021, Gm27029, Gm28036, Gm28041, Gm28042, Gm28043, Gm28044, Gm28047, Gm28051, Gm28539, Gm28557,
Gm28778, Gm29427, Gm2a, Gm3336, Gm3625, Gm37240, Gm37988, Gm38303, Gm42688, Gm42791, Gm42878, Gm42957, Gm43302, Gm43720, Gm43738, Gm44503, Gm49342, Gm49486, Gm4952, Gm49948, Gm5113, Gm5148, Gm5447, Gm5464, Gm5475,
Gm5617, Gm6034, Gm6658, Gm7008, Gm826, Gm9776, Gm9821, Gm9903, Gm9922, Gm9925, Gm9936, Gm9949, Gm9955, Gmcl1, Gmds, Gmeb1, Gmeb2, Gmfb, Gmfg, Gmip, Gmnn, Gmppb, Gmpr, Gmps, Gna11,
Gna12, Gna13, Gnai2, Gnai3, Gnao1, Gnaq, Gnas, Gnat1, Gnb1, Gnb1l, Gnb2, Gnb4, Gne, Gng10, Gng12, Gng5, Gng7, Gngt2, Gnl1, Gnl2, Gnl3, Gnmt, Gnpat, Gnpda1, Gnpda2,
Gnpnat1, Gnptab, Gnptg, Gns, Golga1, Golga2, Golga3, Golga4, Golga5, Golga7, Golgb1, Golim4, Golm2, Golph3, Golph3l, Golt1b, Gon7, Gopc, Gorab, Gorasp1, Gorasp2, Gosr2, Got1, Got2, Gpalpp1,
Gpam, Gpank1, Gpat3, Gpat4, Gpatch11, Gpatch2, Gpatch2l, Gpatch3, Gpatch4, Gpatch8, Gpbp1, Gpbp1l1, Gpc2, Gpcpd1, Gpd2, Gphn, Gpi1, Gpkow, Gpld1, Gpn3, Gpr107, Gpr108, Gpr135, Gpr137, Gpr137c,
Gpr146, Gpr155, Gpr157, Gpr160, Gpr19, Gpr39, Gpr75, Gprasp1, Gprasp3, Gprc5b, Gprc5c, Gprin3, Gps1, Gps2, Gpsm1, Gpsm2, Gpt, Gpt2, Gpx1, Gpx4, Gpx7, Gramd1b, Gramd2b, Gramd4, Grap,
Grb10, Grb14, Grb2, Grb7, Grcc10, Grem2, Grhl1, Grhpr, Gria1, Grik5, Grina, Grip1, Grk2, Grk3, Grk4, Grk5, Grk6, Grm8, Grn, Grpel1, Grpel2, Grsf1, Grtp1, Grwd1, Gsap,
Gsc2, Gse1, Gsk3a, Gsk3b, Gskip, Gsn, Gsr, Gss, Gsta2, Gsta3, Gsta4, Gstcd, Gstk1, Gstm1, Gstm2, Gstm4, Gstm5, Gstm6, Gstm7, Gsto2, Gstp1, Gstp3, Gstt1, Gstt3, Gstz1,
Gtf2a1, Gtf2a2, Gtf2b, Gtf2e1, Gtf2e2, Gtf2f2, Gtf2h1, Gtf2h2, Gtf2h3, Gtf2h4, Gtf2h5, Gtf2i, Gtf2ird1, Gtf2ird2, Gtf3a, Gtf3c1, Gtf3c4, Gtf3c5, Gtf3c6, Gtpbp1, Gtpbp10, Gtpbp2, Gtpbp4, Gtpbp6, Gtse1,
Gucd1, Guk1, Gusb, Gxylt1, Gypc, Gys1, Gys2, Gzf1, H13, H1f1, H1f2, H1f3, H1f4, H1f5, H2-D1, H2-DMb2, H2-K1, H2-Q1, H2-Q10, H2-Q4, H2-T10, H2-T13, H2-T22, H2-T23, H2-T24,
H2ac11, H2ac12, H2ac13, H2ac15, H2ac18, H2ac20, H2ac22, H2ac23, H2ac25, H2ac4, H2ac6, H2ac7, H2ac8, H2az2, H2bc12, H2bc14, H2bc18, H2bc21, H2bc22, H2bc27, H2bc3, H2bc4, H2bc7, H2bc9, H3-3a,
H3c1, H3c2, H4c1, H6pd, Haao, Habp2, Habp4, Hacd1, Hacd2, Hacd3, Hace1, Hacl2, Hadh, Hadha, Hadhb, Hagh, Haghl, Hal, Hamp, Hao1, Hap1, Harbi1, Hars1, Hars2, Haspin,
Hat1, Haus1, Haus2, Haus3, Haus4, Haus5, Haus6, Haus8, Hbegf, Hbp1, Hbs1l, Hc, Hcar2, Hcfc1r1, Hcfc2, Hcn3, Hcrt, Hdac10, Hdac11, Hdac4, Hdac5, Hdac6, Hdac7, Hdc, Hddc2,
Hdgf, Hdgfl2, Hdhd2, Hdhd5, Hdlbp, Heatr1, Heatr3, Heatr5b, Heatr6, Hebp1, Heca, Hectd1, Hectd3, Hectd4, Hells, Helq, Helz2, Hemk1, Hemk2, Hepacam2, Herc1, Herc3, Herc4, Herc6, Herpud1,
Herpud2, Hes1, Hes6, Hes7, Hexim1, Hexim2, Hey2, Hfe, Hgd, Hgfac, Hgh1, Hgs, Hgsnat, Hhat, Hhex, Hibch, Hic2, Hif1a, Hif1an, Higd1a, Higd2a, Hilpda, Hinfp, Hint2, Hint3,
Hip1, Hipk1, Hipk2, Hipk3, Hira, Hirip3, Hist1h2ap, Hivep1, Hivep2, Hivep3, Hjurp, Hjv, Hk1, Hk2, Hlcs, Hlf, Hltf, Hmbox1, Hmces, Hmcn2, Hmg20a, Hmg20b, Hmgb1, Hmgb2, Hmgb3,
Hmgcl, Hmgcr, Hmgcs1, Hmgn1, Hmgn2, Hmgxb4, Hmmr, Hmox1, Hmox2, Hnf1a, Hnf1b, Hnf4a, Hnmt, Hnrnpa0, Hnrnpa1, Hnrnpa2b1, Hnrnpa3, Hnrnpab, Hnrnpc, Hnrnpd, Hnrnpdl, Hnrnpf, Hnrnph1, Hnrnpl, Hnrnpll,
Hnrnpm, Hnrnpr, Hnrnpu, Hnrnpul1, Hoatz, Hoga1, Homez, Hook1, Hook2, Hook3, Hopx, Hoxa3, Hoxa5, Hoxa7, Hoxb2, Hoxb3, Hoxb4, Hoxb5, Hoxc9, Hoxd9, Hp, Hp1bp3, Hpcal1, Hpdl, Hpf1,
Hpgd, Hpn, Hps3, Hps4, Hps5, Hps6, Hpx, Hras, Hrc, Hrct1, Hrg, Hrob, Hs3st1, Hs3st3b1, Hs6st1, Hsbp1, Hscb, Hsd11b1, Hsd17b10, Hsd17b11, Hsd17b12, Hsd17b13, Hsd17b14, Hsd17b4, Hsd17b8,
Hsd3b1, Hsd3b3, Hsd3b7, Hsdl1, Hsdl2, Hsf1, Hsf2, Hsf4, Hsp90aa1, Hsp90ab1, Hsp90b1, Hspa13, Hspa1b, Hspa2, Hspa4, Hspa4l, Hspa5, Hspa8, Hspa9, Hspb1, Hspb2, Hspb6, Hspb8, Hspb9, Hspbap1,
Hspbp1, Hspd1, Hspe1, Hspg2, Hsph1, Htatip2, Htr1d, Htr7, Htra1, Htra2, Htra3, Hunk, Hus1, Huwe1, Hyal1, Hyal2, Hyal3, Hycc1, Hycc2, Hyi, Hykk, Hyls1, Hyou1, Hypk, Iars1,
Iba57, Ibtk, Ica1, Icam1, Icam2, Icam4, Icam5, Ice1, Ice2, Icmt, Id1, Id2, Id3, Id4, Ide, Idh1, Idh2, Idh3a, Idh3g, Idi1, Idnk, Ido2, Idua, Ier2, Ier3,
Ier3ip1, Ier5l, Iffo1, Iffo2, Ifi204, Ifi211, Ifi27, Ifi30, Ifi35, Ifih1, Ifit1, Ifit1bl2, Ifit2, Ifit3, Ifitm2, Ifitm3, Ifnar1, Ifnar2, Ifrd2, Ift122, Ift140, Ift172, Ift20, Ift22, Ift25,
Ift27, Ift38, Ift46, Ift52, Ift56, Ift57, Ift70a1, Ift70b, Ift74, Ift80, Ift81, Ift88, Iftap, Igbp1, Igf1r, Igf2, Igfals, Igfbp1, Igfbp2, Igfbp3, Igfbp4, Igsf1, Igsf11, Igsf23, Igsf5,
Igsf8, Igsf9, Igtp, Ihh, Iigp1c, Ik, Ikbip, Ikbkb, Ikbke, Ikbkg, Ikzf5, Il10rb, Il11ra1, Il13ra1, Il15, Il15ra, Il16, Il17rd, Il18bp, Il1b, Il1rap, Il1rn, Il20rb, Il23a, Il2rb,
Il3ra, Il4i1, Il4ra, Il6st, Il7, Ilf2, Ilf3, Ilk, Ilkap, Ilrun, Immp1l, Immp2l, Immt, Imp4, Impa1, Impa2, Impact, Impdh1, Impdh2, Inafm1, Inafm2, Inava, Inca1, Inf2, Ing1,
Ing2, Ing3, Ing4, Ing5, Inhba, Inhbc, Inhbe, Inhca, Inip, Inka2, Inmt, Ino80, Ino80b, Ino80d, Ino80e, Inpp4a, Inpp5a, Inpp5b, Inpp5d, Inpp5e, Inpp5f, Inpp5k, Inppl1, Insc, Insig1,
Insig2, Insr, Ints1, Ints10, Ints11, Ints12, Ints13, Ints14, Ints2, Ints3, Ints4, Ints5, Ints6, Ints6l, Ints8, Ints9, Invs, Ip6k1, Ip6k2, Ipmk, Ipo11, Ipo13, Ipo4, Ipo7, Ipo8,
Ipo9, Ipp, Ippk, Iqank1, Iqcb1, Iqce, Iqcg, Iqch, Iqck, Iqsec1, Iqsec2, Irak1, Irak1bp1, Irak2, Irak4, Ireb2, Irf1, Irf2, Irf2bpl, Irf3, Irf5, Irf6, Irf7, Irf9, Irgm1,
Irgm2, Irgq, Irs1, Irs2, Irs3, Irx3, Isca1, Isca2, Iscu, Isg15, Isg20, Isg20l2, Islr2, Isoc2a, Ist1, Isy1, Itch, Itfg1, Itfg2, Itga1, Itga10, Itga2b, Itga3, Itga8, Itgal,
Itgav, Itgb1, Itgb3bp, Itgb5, Itih3, Itih4, Itih5, Itm2b, Itm2c, Itpkc, Itpr1, Itprid2, Itpripl1, Itsn1, Itsn2, Ivd, Ivns1abp, Iws1, Iyd, Izumo4, Jade1, Jade3, Jag1, Jagn1, Jak1,
Jak2, Jak3, Jam2, Jarid2, Jdp2, Jkamp, Jmjd1c, Jmjd6, Jmjd7, Jmjd8, Jmy, Josd1, Josd2, Jph1, Jpt1, Jpt2, Jrkl, Jtb, Jun, Junb, Jup, Kalrn, Kank1, Kank2, Kank3,
Kansl1, Kansl1l, Kansl2, Kansl3, Kars1, Kat14, Kat2a, Kat5, Kat6a, Kat6b, Kat7, Kat8, Katna1, Katnal1, Katnal2, Katnb1, Katnbl1, Katnip, Kazald1, Kbtbd11, Kbtbd12, Kbtbd13, Kbtbd2, Kbtbd3, Kbtbd6,
Kbtbd7, Kbtbd8, Kcmf1, Kcna3, Kcnab2, Kcnc3, Kcnh7, Kcnj10, Kcnj15, Kcnk5, Kcnn2, Kcnn3, Kcnt2, Kcp, Kctd10, Kctd12, Kctd13, Kctd15, Kctd18, Kctd2, Kctd20, Kctd21, Kctd5, Kctd6, Kctd7,
Kctd9, Kdf1, Kdg4, Kdm1a, Kdm1b, Kdm2b, Kdm3a, Kdm3b, Kdm4a, Kdm4b, Kdm4c, Kdm4d, Kdm5a, Kdm5b, Kdm5c, Kdm7a, Kdm8, Kdsr, Keap1, Keg1, Khdrbs1, Khk, Khnyn, Khsrp, Kiaa0100,
Kidins220, Kif13a, Kif15, Kif16b, Kif18a, Kif18b, Kif19a, Kif1b, Kif1c, Kif21a, Kif23, Kif24, Kif26a, Kif2c, Kif3a, Kif3b, Kif9, Kifap3, Kifbp, Kifc1, Kifc2, Kifc3, Kifc5b, Kin, Kirrel1,
Kiss1r, Kit, Kitl, Kiz, Klb, Klc1, Klc2, Klf10, Klf11, Klf13, Klf15, Klf16, Klf2, Klf3, Klf4, Klf5, Klf7, Klf9, Klhdc1, Klhdc10, Klhdc3, Klhdc8a, Klhdc8b, Klhl12, Klhl13,
Klhl17, Klhl18, Klhl2, Klhl20, Klhl21, Klhl22, Klhl24, Klhl25, Klhl26, Klhl28, Klhl30, Klhl35, Klhl36, Klhl42, Klhl6, Klhl7, Klhl9, Klk1b4, Klkb1, Kmo, Kmt2a, Kmt2b, Kmt2d, Kmt2e, Kmt5a,
Kmt5b, Kmt5c, Kng1, Kng2, Knl1, Knop1, Knstrn, Kntc1, Kpna1, Kpna2, Kpna3, Kpna4, Kpna6, Kpna7, Kpnb1, Kptn, Kras, Krcc1, Kremen1, Kri1, Krit1, Krr1, Krt12, Krt23, Krt4,
Krtap31-3, Kti12, Ktn1, Kxd1, Kyat1, Kyat3, Kynu, L2hgdh, L3hypdh, L3mbtl2, L3mbtl3, Lacc1, Lactb, Lactb2, Lad1, Lair1, Lama5, Lamb1, Lamb3, Lamc1, Lamc3, Lamp1, Lamp2, Lamtor1, Lamtor2,
Lamtor4, Lamtor5, Lancl2, Lap3, Laptm4a, Large2, Larp1, Larp1b, Larp4, Larp4b, Larp7, Lars1, Lars2, Las1l, Lasp1, Lats2, Lbh, Lbhd1, Lbp, Lbr, Lbx2, Lca5l, Lcat, Lck, Lclat1,
Lcmt2, Lcor, Lcorl, Lcp1, Lcp2, Lctl, Ldaf1, Ldah, Ldb1, Ldha, Ldhb, Ldlr, Ldlrad3, Ldlrad4, Ldlrap1, Leap2, Lect2, Lefty1, Lekr1, Lemd2, Lemd3, Leng1, Leng8, Leng9, Leo1,
Leprot, Letm1, Letmd1, Lfng, Lgals1, Lgals3bp, Lgals8, Lgals9, Lgmn, Lgr4, Lgr5, Lhpp, Lhx1, Lhx3, Lhx6, Lias, Liat1, Lifr, Lig1, Lig4, Limk1, Limk2, Lims1, Lims2, Lin37,
Lin52, Lin54, Lin7a, Lin7c, Lingo1, Lins1, Lipa, Lipc, Lipe, Lipg, Lipt1, Lipt2, Litaf, Llgl1, Llgl2, Llph, Lman1, Lman2l, Lmbr1, Lmbr1l, Lmbrd1, Lmbrd2, Lmf1, Lmln, Lmna,
Lmnb1, Lmnb2, Lmo4, Lmo7, Lmtk2, Lnpep, Lnx1, Lonp1, Lonp2, Lonrf1, Lonrf3, Loxl3, Lpar1, Lpar2, Lpar6, Lpcat3, Lpgat1, Lpin1, Lpin2, Lpin3, Lpp, Lpxn, Lrat, Lratd2, Lrba,
Lrch1, Lrch3, Lrch4, Lrfn2, Lrfn3, Lrguk, Lrif1, Lrig1, Lrig3, Lrit2, Lrmda, Lrp1, Lrp10, Lrp11, Lrp12, Lrp2bp, Lrp3, Lrp4, Lrp5, Lrp6, Lrp8, Lrpap1, Lrpprc, Lrr1, Lrrc14,
Lrrc15, Lrrc20, Lrrc24, Lrrc27, Lrrc28, Lrrc3, Lrrc39, Lrrc3c, Lrrc40, Lrrc41, Lrrc42, Lrrc45, Lrrc46, Lrrc49, Lrrc51, Lrrc56, Lrrc57, Lrrc58, Lrrc61, Lrrc63, Lrrc66, Lrrc73, Lrrc75a, Lrrc8a, Lrrc8c,
Lrrc8d, Lrrcc1, Lrrfip2, Lrriq3, Lrrk1, Lrrk2, Lrsam1, Lrtm1, Lrwd1, Lsg1, Lsm1, Lsm10, Lsm11, Lsm12, Lsm14a, Lsm2, Lsm3, Lsm4, Lsm5, Lsm6, Lsm8, Ltb4r1, Ltbp1, Ltbp2, Ltbr,
Ltn1, LTO1, Luc7l, Luc7l2, Luzp1, Lvrn, Ly6e, Ly6g6c, Ly6g6d, Ly96, Lyar, Lyn, Lynx1, Lypla1, Lypla2, Lyrm1, Lyrm2, Lyrm4, Lyrm7, Lyrm9, Lysmd1, Lysmd3, Lysmd4, Lyzl4, Lyzl6,
Lzic, Lztfl1, Lztr1, Lzts1, Lzts2, M6pr, Mab21l4, Macf1, Macir, Maco1, Macrod1, Macrod2, Macroh2a1, Mad1l1, Mad2l1, Mad2l1bp, Mad2l2, Madd, Maea, Maf1, Mafa, Maff, Mafg, Mafk, Mageb3,
Maged1, Magi1, Magi3, Magohb, Magt1, Mak, Mak16, Malsu1, Malt1, Maml1, Maml2, Man1a, Man1a2, Man1c1, Man2a2, Man2b1, Man2c1, Manba, Manbal, Manf, Mansc4, Maoa, Maob, Map10, Map1lc3a,
Map1lc3b, Map2, Map2k1, Map2k2, Map2k3, Map2k4, Map2k5, Map2k6, Map2k7, Map3k1, Map3k10, Map3k11, Map3k14, Map3k2, Map3k20, Map3k21, Map3k3, Map3k5, Map3k6, Map3k7, Map3k8, Map4, Map4k1, Map4k2, Map4k3,
Map4k5, Map7, Map7d1, Map9, Mapda, Mapk1, Mapk11, Mapk14, Mapk1ip1l, Mapk3, Mapk4, Mapk6, Mapk7, Mapk8, Mapk8ip2, Mapk8ip3, Mapk9, Mapkap1, Mapkapk2, Mapkapk3, Mapkapk5, Mapkbp1, Mapre2, Mapre3, Mapt,
Marchf2, Marchf3, Marchf5, Marchf6, Marchf7, Marchf8, Marcks, Marcksl1, Marf1, Mark2, Mark3, Mars1, Mars2, Marveld1, Mas1, Maskbp3, Masp2, Mast1, Mast2, Mast3, Mast4, Mat2a, Matr3, Mavs, Max,
Mbd3, Mbd4, Mbd5, Mbd6, Mbip, Mbl2, Mblac2, Mbnl1, Mbnl2, Mbtd1, Mbtps2, Mc1r, Mcat, Mccc1, Mccc2, Mcee, Mcf2l, Mcfd2, Mcl1, Mcm10, Mcm2, Mcm3, Mcm3ap, Mcm4, Mcm6,
Mcm7, Mcm8, Mcm9, Mcmbp, Mcmdc2, Mcoln1, Mcoln2, Mcph1, Mcrip2, Mcrs1, Mctp2, Mcts1, Mcts2, Mcu, Mcur1, Mdc1, Mdfic, Mdga1, Mdh1b, Mdh2, Mdm2, Mdn1, Mdp1, Me1, Me2,
Mea1, Meaf6, Meak7, Mecr, Med1, Med10, Med11, Med12, Med13l, Med14, Med15, Med16, Med17, Med18, Med20, Med21, Med22, Med25, Med26, Med27, Med28, Med29, Med31, Med4, Med6,
Med7, Med8, Med9, Mef2a, Mef2c, Mef2d, Megf8, Megf9, Meig1, Meiob, Meioc, Meis1, Meis2, Melk, Meltf, Memo1, Men1, Mepce, Mertk, Mesd, Met, Metap1, Metap1d, Metap2, Metrnl,
Mettl1, Mettl13, Mettl14, Mettl15, Mettl17, Mettl21a, Mettl22, Mettl23, Mettl25, Mettl25b, Mettl26, Mettl28, Mettl3, Mettl4, Mettl5, Mettl6, Mettl8, Mettl9, Mex3a, Mex3b, Mex3c, Mex3d, Mfap1a, Mfap1b, Mfap3,
Mfap3l, Mfap4, Mff, Mfhas1, Mfn1, Mfn2, Mfng, Mfsd1, Mfsd11, Mfsd2a, Mfsd6l, Mfsd8, Mgat1, Mgat4b, Mgat5, Mgat5b, Mgll, Mgme1, Mgmt, Mgrn1, Mgst1, Mgst3, Mia2, Mib1, Mical1,
Mical2, Micall1, Micall2, Micos10, Micos13, Micu1, Micu2, Mid1, Mid1ip1, Mideas, Midn, Mief1, Mief2, Mier1, Mier2, Mier3, Mif, Mif4gd, Miga2, Miip, Mill2, Mims1, Mims2, Mindy1, Mindy2,
Mindy3, Mindy4, Mink1, Minpp1, Mipep, Mipol1, Mis12, Mis18a, Mis18bp1, Misfa, Misp, Misp3, Mitd1, Mkln1, Mknk1, Mknk2, Mkrn2, Mkrn2os, Mkrn3, Mlec, Mlf2, Mlh1, Mlh3, Mllt1, Mllt11,
Mllt3, Mllt6, Mlst8, Mlx, Mlxip, Mlxipl, Mlycd, Mmaa, Mmab, Mmachc, Mmadhc, Mmd, Mme, Mmgt1, Mmgt2, Mmp11, Mmp15, Mmp17, Mmp28, Mms19, Mms22l, Mmut, Mnat1, Mnd1, Mnmip1,
Mnt, Moap1, Mob1a, Mob1b, Mob2, Mob3a, Mob3b, Mob3c, Mob4, Mocos, Mocs1, Mocs2, Mocs3, Mogat1, Mogs, Mon1a, Mon1b, Mon2, Morc2a, Morc3, Morc4, Morf4l1, Morf4l2, Morn1, Morn2,
Morn5, Mosmo, Mospd3, Mov10, Mpc1, Mpc2, Mpdu1, Mpdz, Mpg, Mphosph10, Mphosph6, Mphosph9, Mplkip, Mpnd, Mpp1, Mpp2, Mpp4, Mpp7, Mppe1, Mpped1, Mprip, Mpst, Mpv17, Mpv17l, Mpv17l2,
Mpz, Mpzl1, Mpzl2, Mpzl3, Mrap, Mras, Mre11a, Mreg, Mrfap1, Mrgbp, Mrgprf, Mrm1, Mrm2, Mrm3, Mrnip, Mro, Mroh1, Mroh7, Mroh8, Mrpl1, Mrpl10, Mrpl11, Mrpl12, Mrpl13, Mrpl14,
Mrpl15, Mrpl16, Mrpl17, Mrpl20, Mrpl22, Mrpl23, Mrpl24, Mrpl27, Mrpl28, Mrpl30, Mrpl32, Mrpl33, Mrpl34, Mrpl35, Mrpl37, Mrpl38, Mrpl39, Mrpl4, Mrpl40, Mrpl41, Mrpl42, Mrpl43, Mrpl44, Mrpl45, Mrpl46,
Mrpl47, Mrpl48, Mrpl49, Mrpl50, Mrpl53, Mrpl55, Mrpl57, Mrpl58, Mrpl9, Mrps10, Mrps11, Mrps12, Mrps14, Mrps15, Mrps16, Mrps17, Mrps18a, Mrps18b, Mrps18c, Mrps2, Mrps21, Mrps22, Mrps23, Mrps26, Mrps27,
Mrps31, Mrps33, Mrps34, Mrps5, Mrps6, Mrps7, Mrps9, Mrs2, Mrtfa, Mrtfb, Mrto4, Msantd1, Msh2, Msh3, Msh5, Msh6, Msi2, Msl1, Msl2, Msl3, Msmo1, Msmp, Msrb2, Mst1r, Msto1,
Msx1, Mt1, Mt2, Mta2, Mtap, Mtarc1, Mtarc2, Mtbp, Mtch1, Mtch2, Mtcl2, Mtco2, Mtcp1, Mtdh, Mterf1a, Mterf2, Mterf3, Mterf4, Mtf1, Mtf2, Mtfmt, Mtfp1, Mtfr1, Mtfr1l, Mtg1,
Mtg2, Mthfd1, Mthfd1l, Mthfr, Mthfs, Mthfsd, Mtif2, Mtmr1, Mtmr10, Mtmr11, Mtmr12, Mtmr14, Mtmr2, Mtmr3, Mtmr4, Mtmr6, Mtmr7, Mtmr9, Mtnap1, Mtnd3, Mtnd4, Mtnd4l, Mtnr1a, Mtor, Mtpap,
Mtpn, Mtr, Mtrex, Mtrf1, Mtrf1l, Mtrr, Mtss1, Mttp, Mturn, Mtus1, Mtus2, Mtx1, Mtx2, Muc1, Muc17, Mul1, Mup11, Mup18, Mup20, Mup21, Mup3, Mus81, Mutyh, Mvb12a, Mvb12b,
Mvd, Mvk, Mvp, Mx2, Mxd1, Mxd3, Mxd4, Mxi1, Mxra8, Mybbp1a, Mybl2, Myc, Mycbp, Mycbp2, Mycl, Myd88, Mydgf, Myg1, Myh10, Myh14, Myh6, Myh9, Myl12a, Myl12b, Myl3,
Myl4, Myl6, Myl6b, Myl7, Mylk, Mylk3, Mynn, Myo10, Myo15b, Myo18a, Myo19, Myo1b, Myo1c, Myo1e, Myo5b, Myo6, Myo7a, Myo9a, Myo9b, Myorg, Mypop, Myrf, Mysm1, Myzap, Mzb1,
Mzf1, Mzt1, Mzt2, N4bp1, N4bp2, N4bp2l1, N4bp3, Naa10, Naa12, Naa15, Naa16, Naa20, Naa25, Naa30, Naa35, Naa38, Naa40, Naa50, Naa60, Naa80, Naaa, Nab2, Nabp1, Nabp2, Nacc1,
Nacc2, Nadk, Nadk2, Nadsyn1, Nae1, Naga, Nagk, Naglu, Nagpa, Nags, Naif1, Nampt, Nanog, Nanp, Nans, Nap1l1, Nap1l4, Napa, Napb, Napg, Narf, Nars1, Nars2, Nasp, Nat10,
Nat8f2, Nat8f3, Nat8f4, Nat8f5, Nat9, Natd1, Nav2, Naxd, Naxe, Nbea, Nbeal1, Nbeal2, Nbl1, Nbn, Nbr1, Ncald, Ncapd2, Ncapg, Ncbp1, Ncbp2, Ncbp2as2, Ncbp3, Ncdn, Nceh1, Nck1,
Nck2, Nckap1, Nckap5, Nckap5l, Nckipsd, Ncln, Ncoa1, Ncoa2, Ncoa4, Ncoa5, Ncoa6, Ncoa7, Ncor2, Ncs1, Ndc1, Ndc80, Nde1, Ndel1, Ndfip1, Ndfip2, Ndor1, Ndrg2, Ndrg3, Ndufa1, Ndufa10,
Ndufa11, Ndufa12, Ndufa13, Ndufa2, Ndufa3, Ndufa5, Ndufa6, Ndufa7, Ndufa8, Ndufa9, Ndufab1, Ndufaf2, Ndufaf3, Ndufaf4, Ndufaf5, Ndufaf6, Ndufaf8, Ndufb10, Ndufb2, Ndufb3, Ndufb4, Ndufb5, Ndufb6, Ndufb7, Ndufb8,
Ndufb9, Ndufc2, Ndufs1, Ndufs2, Ndufs3, Ndufs4, Ndufs5, Ndufs6, Ndufs7, Ndufs8, Ndufv1, Ndufv2, Ndufv3, Necab1, Necab2, Necap1, Necap2, Nectin1, Nectin2, Nectin3, Nedd4, Nedd4l, Neil1, Neil2, Neil3,
Nek1, Nek11, Nek2, Nek3, Nek4, Nek7, Nelfa, Nelfb, Nelfcd, Nelfe, Nemf, Nemp1, Nenf, Net1, Neu1, Neu2, Neurl4, Nexn, Nf1, Nf2, Nfat5, Nfatc2ip, Nfatc3, Nfe2l1, Nfe2l2,
Nfia, Nfil3, Nfix, Nfkb1, Nfkb2, Nfkbia, Nfkbib, Nfkbil1, Nfkbiz, Nfrkb, Nfs1, Nfu1, Nfx1, Nfxl1, Nfya, Nfyb, Nfyc, Ngdn, Ngef, Ngly1, Ngrn, Nhej1, Nherf1, Nhlrc1, Nhlrc3,
Nhp2, Nhsl1, Niban1, Niban2, Niban3, Nicn1, Nif3l1, Nifk, Nim1k, Nin, Ninj1, Ninj2, Ninl, Nip7, Nipa1, Nipa2, Nipal1, Nipal3, Nipbl, Nipsnap1, Nipsnap2, Nipsnap3b, Nisch, Nit1, Nkapd1,
Nkapl, Nkd2, Nkiras1, Nkiras2, Nkrf, Nktr, Nle1, Nlgn2, Nlk, Nln, Nlrp12, Nlrx1, Nmd3, Nme1, Nme2, Nme4, Nme6, Nme7, Nmi, Nmnat1, Nmnat3, Nmrk1, Nmt1, Nmt2, Nnmt,
Nnt, Noa1, Noazfp, Nob1, Noc2l, Noc3l, Noc4l, Noct, Nod1, Nol10, Nol11, Nol12, Nol6, Nol7, Nol8, Nol9, Nolc1, Nom1, Nomo1, Nop10, Nop14, Nop16, Nop2, Nop53, Nop56,
Nop9, Nopchap1, Nos1ap, Nosip, Nostrin, Notch1, Notch4, Notum, Noxo1, Npas2, Npat, Npc1, Npepl1, Npepps, Npff, Nphp3, Nphp4, Nploc4, Npm3, Npr1, Nprl2, Nprl3, Nptn, Nqo2, Nr0b1,
Nr0b2, Nr1d1, Nr1d2, Nr1h2, Nr1h3, Nr1h4, Nr1i3, Nr2c1, Nr2c2, Nr2c2ap, Nr2f2, Nr2f6, Nr4a1, Nr4a2, Nr5a2, Nr6a1, Nradd, Nrarp, Nras, Nrbp1, Nrcam, Nrdc, Nrde2, Nrep, Nrf1,
Nrg4, Nrgn, Nrip1, Nrm, Nrp1, Nrros, Nrxn2, Nsa2, Nsd2, Nsf, Nsfl1c, Nsg1, Nsl1, Nsmaf, Nsmce1, Nsmce3, Nsmce4a, Nsmf, Nsrp1, Nsun2, Nsun3, Nsun4, Nsun5, Nsun6, Nt5c,
Nt5c2, Nt5c3, Nt5dc1, Nt5dc3, Ntan1, Ntaq1, Nthl1, Ntmt1, Ntn3, Ntn4, Ntng2, Ntpcr, Ntrk1, Nuak1, Nuak2, Nub1, Nubp2, Nucb1, Nucb2, Nucks1, Nucleolin, Nudc, Nudcd1, Nudcd2, Nudcd3,
Nudt1, Nudt12, Nudt13, Nudt14, Nudt16, Nudt17, Nudt18, Nudt19, Nudt2, Nudt3, Nudt4, Nudt5, Nudt6, Nudt8, Nudt9, Nuf2, Nufip1, Nufip2, Numa1, Numb, Numbl, Nup133, Nup153, Nup155, Nup188,
Nup205, Nup210, Nup214, Nup42, Nup43, Nup50, Nup54, Nup58, Nup85, Nup88, Nup93, Nupr1, Nus1, Nutf2, Nxf1, Nxn, Nxpe3, Nxph1, Nxph3, Nxt1, Nxt2, Nyap1, Nynrin, Oaf, Oard1,
Oas1b, Oas1c, Oasl1, Oaz2, Oaz3, Obi1, Ocel1, Ociad1, Ociad2, Ocln, Odad1, Odad3, Odad4, Odc1, Odf2, Odf2l, Odr4, Ofd1, Oga, Ogdh, Ogfod1, Ogfod2, Ogfr, Ogfrl1, Ogg1,
Ogt, Oit3, Olfml1, Olfml3, Olig1, Oma1, Omd, Omp, Onecut1, Opa1, Oplah, Opn1sw, Opn3, Optc, Optn, Or12e1, Or13p4, Or2b28, Or2k2, Or2y6, Or4a70, Or6c68, Or9m1b, Orai1, Orai3,
Orc2, Orc3, Orc4, Orc5, Orc6, Orm1, Orm2, Ormdl1, Ormdl2, Os9, Osbpl1a, Osbpl2, Osbpl3, Osbpl5, Osbpl7, Osbpl8, Osbpl9, Oscp1, Oser1, Osgep, Osgepl1, Osgin1, Osgin2, Osr1, Osr2,
Ost4, Ostc, Ostf1, Ostm1, Otc, Otos, Otub1, Otud1, Otud3, Otud4, Otud5, Otud6b, Otud7b, Otulin, Otulinl, Ovca2, Ovol3, Oxa1l, Oxct1, Oxld1, Oxnad1, Oxr1, Oxsm, Oxsr1, P2rx3,
P2rx4, P2ry2, P2ry4, P3h1, P3h2, P4ha1, P4ha2, P4hb, Pa2g4, Pabpc1, Pabpc4, Pabpn1, Pacc1, Pacrg, Pacrgl, Pacs1, Pacs2, Pacsin2, Pacsin3, Padi3, Paf1, Pafah1b1, Pafah1b2, Pafah1b3, Pafah2,
Pag1, Pagr1a, Paics, Paip1, Paip2, Paip2b, Pak1ip1, Pak2, Pak4, Pakap, Palb2, Palld, Palm, Palmd, Pals1, Pals2, Pam, Pam16, Pan2, Pan3, Pank1, Pank2, Pank3, Paox, Papln,
Papola, Pappa2, Paqr3, Paqr5, Paqr7, Pard3, Pard3b, Pard6a, Pard6b, Park7, Parm1, Parp10, Parp11, Parp12, Parp2, Parp3, Parp4, Parp6, Parp9, Pars2, Parvb, Pask, Pate2, Patj, Patz1,
Pawr, Paxbp1, Paxip1, Paxx, Pbk, Pbld1, Pbld2, Pbrm1, Pbx1, Pbx2, Pbx3, Pbxip1, Pcbd1, Pcbd2, Pcbp1, Pcbp3, Pcbp4, Pcca, Pcdh1, Pcdh12, Pcdhgc3, Pced1a, Pced1b, Pcgf1, Pcgf2,
Pcgf3, Pcgf5, Pcid2, Pcif1, Pck1, Pck2, Pcm1, Pcmt1, Pcmtd1, Pcmtd2, Pcna, Pcnp, Pcnt, Pcnx1, Pcnx3, Pcnx4, Pcsk4, Pcsk5, Pcsk6, Pcx, Pcyox1, Pcyox1l, Pcyt2, Pdap1, Pdcd10,
Pdcd11, Pdcd2l, Pdcd4, Pdcd5, Pdcd6, Pdcd7, Pdcl, Pdcl3, Pde10a, Pde12, Pde4b, Pde4c, Pde4d, Pde4dip, Pde5a, Pde6d, Pde7a, Pde8a, Pde9a, Pdgfa, Pdgfd, Pdgfra, Pdha1, Pdhb, Pdhx,
Pdia3, Pdia4, Pdia5, Pdia6, Pdik1l, Pdk1, Pdk2, Pdk4, Pdlim1, Pdlim2, Pdlim5, Pdlim7, Pdp1, Pdp2, Pdpk1, Pdpr, Pdrg1, Pds5a, Pds5b, Pdss1, Pdss2, Pdxdc1, Pdxk, Pdxp, Pdzd11,
Pdzd7, Pdzd8, Pdzd9, Pdzk1, Pdzk1ip1, Pdzrn3, Pea15a, Peak1, Pear1, Pebp1, Pecr, Peds1, Pef1, Peg10, Peli1, Peli2, Peli3, Pelo, Pemt, Pepd, Pepf, Per1, Per2, Perp, Pes1,
Pet100, Pet117, Pex1, Pex10, Pex11b, Pex11g, Pex12, Pex13, Pex14, Pex16, Pex3, Pex5, Pex6, Pf4, Pfdn1, Pfdn2, Pfdn4, Pfdn5, Pfdn6, Pfkfb1, Pfkfb2, Pfkfb3, Pfkfb4, Pfkl, Pfkm,
Pfn1, Pfn2, Pfn4, Pgam1, Pgam5, Pgap1, Pgap2, Pgap3, Pgbd1, Pgbd5, Pgd, Pgghg, Pggt1b, Pgls, Pglyrp2, Pgm2, Pgm2l1, Pgp, Pgpep1, Pgrmc2, Phactr2, Phactr4, Phax, Phb2, Phc2,
Phc3, Pheta1, Pheta2, Phf1, Phf12, Phf13, Phf14, Phf19, Phf2, Phf20, Phf20l1, Phf21a, Phf21b, Phf23, Phf3, Phf6, Phf7, Phf8, Phip, Phka1, Phka2, Phkb, Phkg1, Phkg2, Phlda1,
Phlda3, Phldb1, Phldb2, Phldb3, Phlpp1, Phlpp2, Phospho1, Phospho2, Phrf1, Phtf1, Phtf2, Phyh, Phyhd1, Phykpl, Pi4k2a, Pi4k2b, Pi4ka, Pi4kb, Pias1, Pias2, Pias3, Pias4, Picalm, Pick1, Pid1,
Pidd1, Pierce2, Piezo1, Piga, Pigb, Pigc, Pigg, Pigl, Pigm, Pign, Pigo, Pigp, Pigq, Pigr, Pigt, Pigu, Pigw, Pigyl, Pigz, Pih1d1, Pih1d2, Pik3c2a, Pik3c2b, Pik3c2g, Pik3c3,
Pik3ca, Pik3cb, Pik3r1, Pik3r2, Pik3r3, Pik3r4, Pik3r5, Pikfyve, Pim3, Pin1, Pin1rt1, Pink1, Pinlyp, Pip4k2a, Pip4k2b, Pip4k2c, Pip4p1, Pip4p2, Pip5k1a, Pip5k1c, Pip5kl1, Pipox, Pir, Pisd, Pithd1,
Pitpna, Pitpnb, Pitpnc1, Pitpnm2, Pitrm1, Pitx3, Pja1, Pjvk, Pkd1, Pkd2l2, Pkia, Pklr, Pkmyt1, Pkn1, Pkn2, Pkn3, Pknox1, Pkp2, Pkp3, Pkp4, Pla1a, Pla2g12a, Pla2g12b, Pla2g2c, Pla2g4f,
Pla2g6, Pla2r1, Plaa, Plaat3, Plac8, Plagl2, Plbd1, Plbd2, Plcb1, Plcb4, Plcd3, Plcd4, Plcg1, Plcl2, Plcxd1, Plcxd2, Pld1, Pld2, Pld3, Plec, Plekha1, Plekha3, Plekha5, Plekha6, Plekha7,
Plekha8, Plekhb1, Plekhb2, Plekhf1, Plekhf2, Plekhg2, Plekhg3, Plekhg5, Plekhg6, Plekhh1, Plekhh3, Plekhj1, Plekhm1, Plekhm2, Plekho1, Plekho2, Plekhs1, Plg, Plgrkt, Plin2, Plin3, Plin4, Plin5, Plk1, Plk2,
Plk3, Plk4, Plk5, Pllp, Plod1, Plod2, Plod3, Plpbp, Plpp1, Plpp3, Plpp5, Plpp6, Plppr2, Plrg1, Pls3, Plscr3, Pltp, Plxna1, Plxna2, Plxnc1, Plxnd1, Pm20d1, Pm20d2, Pmaip1, Pmf1,
Pmm1, Pmm2, Pmp22, Pmpca, Pmpcb, Pms1, Pms2, Pmvk, Pnisr, Pnkd, Pnkp, Pnma1, Pnn, Pno1, Pnp, Pnpla2, Pnpla3, Pnpla7, Pnpla8, Pnpo, Pnpt1, Pnrc1, Pnrc2, Poc1a, Poc1b,
Poc5, Podn, Podxl2, Pofut1, Pofut2, Pogk, Poglut2, Pogz, Polb, Pold1, Pold2, Pold3, Poldip2, Poldip3, Pole, Pole3, Pole4, Polg, Polg2, Polh, Poli, Polk, Poll, Polm, Poln,
Polq, Polr1a, Polr1b, Polr1c, Polr1d, Polr1f, Polr1g, Polr1h, Polr1has, Polr2a, Polr2b, Polr2c, Polr2d, Polr2e, Polr2f, Polr2g, Polr2h, Polr2i, Polr2j, Polr2m, Polr3a, Polr3b, Polr3c, Polr3d, Polr3e,
Polr3f, Polr3g, Polr3gl, Polr3k, Polrmt, Pom121, Pomgnt1, Pomk, Pomp, Pomt1, Pomt2, Pon2, Pop1, Pop4, Pop5, Por, Porcn, Pot1a, Pot1b, Pou2af3, Pou2f1, Pou2f2, Pou6f1, Ppa1, Ppa2,
Ppan, Ppara, Ppard, Pparg, Ppargc1a, Ppargc1b, Ppat, Ppcs, Ppdpf, Ppfia1, Ppfibp1, Ppfibp2, Pphln1, Ppib, Ppid, Ppie, Ppif, Ppig, Ppih, Ppil1, Ppil2, Ppil3, Ppil6, Ppip5k2, Ppm1a,
Ppm1b, Ppm1d, Ppm1f, Ppm1h, Ppm1j, Ppm1k, Ppm1l, Ppm1m, Ppme1, Ppox, Ppp1ca, Ppp1cb, Ppp1cc, Ppp1r10, Ppp1r11, Ppp1r12a, Ppp1r12b, Ppp1r12c, Ppp1r13l, Ppp1r14a, Ppp1r15a, Ppp1r15b, Ppp1r16a, Ppp1r18, Ppp1r2,
Ppp1r21, Ppp1r27, Ppp1r35, Ppp1r37, Ppp1r3b, Ppp1r3c, Ppp1r3e, Ppp1r3f, Ppp1r42, Ppp1r7, Ppp1r8, Ppp1r9a, Ppp2ca, Ppp2cb, Ppp2r1a, Ppp2r1b, Ppp2r2a, Ppp2r2d, Ppp2r3a, Ppp2r3c, Ppp2r3d, Ppp2r5a, Ppp2r5b, Ppp2r5d, Ppp2r5e,
Ppp3ca, Ppp3cb, Ppp3r1, Ppp4c, Ppp4r1, Ppp4r3b, Ppp4r4, Ppp5c, Ppp6c, Ppp6r1, Pprc1, Ppt1, Ppt2, Ppwd1, Pqbp1, Pradc1, Praf2, Prag1, Pramel12, Prc1, Prcc, Prcd, Prcp, Prdm11, Prdm15,
Prdm2, Prdm4, Prdm9, Prdx1, Prdx2, Prdx3, Prdx4, Prdx5, Prdx6, Preb, Prelid1, Prelid3a, Prelid3b, Prep, Prepl, Prex1, Prex2, Prg4, Prickle3, Prickle4, Prim1, Primpol, Prkaa2, Prkab1, Prkab2,
Prkaca, Prkacb, Prkag1, Prkag2, Prkag3, Prkar1a, Prkar1b, Prkar2a, Prkar2b, Prkca, Prkce, Prkcsh, Prkcz, Prkd2, Prkd3, Prkdc, Prkn, Prkra, Prkrip1, Prkx, Prlr, Prmt3, Prmt5, Prmt6, Prmt7,
Prn, Prnp, Prob1, Proc, Proca1, Prodh, Prodh2, Prokr1, Prorp, Pros1, Proser1, Proser2, Proser3, Prox1, Prox2, Proz, Prpf19, Prpf3, Prpf31, Prpf38b, Prpf39, Prpf4, Prpf40a, Prpf40b, Prpf4b,
Prpf6, Prpf8, Prpsap1, Prpsap2, Prr11, Prr12, Prr13, Prr14, Prr14l, Prr3, Prrc1, Prrc2a, Prrc2c, Prrg2, Prss23, Prss36, Prss38, Prtn3, Prune1, Prxl2a, Prxl2c, Psat1, Psd, Psd3, Psd4,
Psen1, Psen2, Psip1, Pskh1, Psma1, Psma2, Psma3, Psma6, Psma7, Psmb1, Psmb10, Psmb2, Psmb3, Psmb4, Psmb5, Psmb6, Psmb7, Psmb8, Psmb9, Psmc1, Psmc2, Psmc3, Psmc3ip, Psmc4, Psmc5,
Psmc6, Psmd11, Psmd12, Psmd14, Psmd2, Psmd3, Psmd4, Psmd5, Psmd7, Psmd8, Psmd9, Psme1, Psme2, Psme3, Psme3ip1, Psme4, Psmf1, Psmg1, Psmg2, Psmg3, Psmg4, Pspc1, Psph, Pstk, Pstpip2,
Ptbp1, Ptbp3, Ptcd1, Ptcd2, Ptcd3, Ptch1, Ptch2, Ptdss2, Pten, Ptger4, Ptges, Ptges2, Ptges3, Ptges3l, Ptgfr, Ptgr2, Ptgs1, Pth2, Pthlh, Ptk2b, Ptma, Ptms, Ptov1, Ptp4a1, Ptp4a2,
Ptp4a3, Ptpa, Ptpdc1, Ptpn12, Ptpn13, Ptpn14, Ptpn21, Ptpn23, Ptpn3, Ptpn4, Ptpn6, Ptpn9, Ptpra, Ptprb, Ptprd, Ptprj, Ptprk, Ptprm, Ptprs, Ptpru, Ptrh1, Ptrh2, Ptrhd1, Pts, Pttg1,
Pttg1ip, Puf60, Pum1, Pum2, Pum3, Pura, Purb, Purg, Pus1, Pus10, Pus7l, Pusl1, Pvr, Pwp1, Pwp2, Pwwp2a, Pwwp2b, Pwwp3a, Pxdc1, Pxk, Pxmp2, Pxmp4, Pxn, Pxylp1, Pycr1,
Pycr2, Pycr3, Pygb, Pygl, Pygo2, Pym1, Pyroxd1, Pyroxd2, Pyurf, Pzp2, Qars1, Qdpr, Qki, Qpctl, Qprt, Qrich1, Qrich2, Qrsl1, Qser1, Qsox1, Qsox2, Qtgal, Qtman, Qtrt1, R3hcc1,
R3hcc1l, R3hdm1, R3hdm2, R3hdm4, Rab10, Rab11a, Rab11b, Rab11fip1, Rab11fip2, Rab11fip3, Rab12, Rab13, Rab14, Rab18, Rab1a, Rab1b, Rab20, Rab21, Rab22a, Rab23, Rab24, Rab25, Rab27a, Rab29, Rab2a,
Rab2b, Rab30, Rab31, Rab32, Rab33b, Rab35, Rab3a, Rab3b, Rab3d, Rab3gap2, Rab3il1, Rab3ip, Rab40b, Rab42, Rab43, Rab44, Rab4a, Rab5b, Rab5c, Rab5if, Rab7, Rab7b, Rab8a, Rab8b, Rab9
